without
Homo sapiens, Harmonizome dataset GeneRIF Biological Term Annotations

Set type: biological term
Association: gene-biological term associations from literature-supported statements describing functions of genes
Measurement: association by literature curation

Genes (1392):
A2M, A4GALT, ABCA1, ABCA4, ABCA7, ABCB1, ABCB11, ABCB4, ABCC2, ABCG1, ABCG2, ABL1, ACACA, ACADSB, ACAT1, ACE, ACHE, ACKR2, ACTA1, ACTA2, ACTC1, ACTN3, ACVRL1, ADAM10, ADAM15,
ADAM33, ADAMTS13, ADAP1, ADCY3, ADH1B, ADH1C, ADIPOQ, ADIPOR1, ADIPOR2, ADK, ADM, ADPGK, ADRA2A, ADRA2B, ADRB1, ADRB3, AFP, AGER, AGO2, AGRP, AGT, AGTR1, AHR, AHSG, AIFM1,
AIP, AIRE, AKR1C3, AKT1, ALDH1A1, ALDH2, ALOX5AP, ALPL, AMBP, AMFR, AMH, AMHR2, AMPD1, ANG, ANGPT1, ANGPT2, ANK1, ANKK1, ANKS1B, ANTXR1, ANTXR2, ANXA1, ANXA2, ANXA4, AP1S2,
APBB2, APC, APLN, APLNR, APOA1, APOA5, APOB, APOBEC3B, APOE, APOH, APP, APTX, AQP10, AQP2, AQP3, AQP4, AQP9, AR, ARHGAP29, ARID1A, ARMS2, ARX, ATAT1, ATG16L1, ATM,
ATN1, ATP1A2, ATP2A2, ATP2C1, ATP5F1B, ATP7A, ATP7B, ATR, ATRX, ATXN1, ATXN2, AUH, AURKA, AURKB, AVP, AXIN2, AXL, B2M, B3GAT1, B4GALT3, BACE1, BACH2, BANF1, BAX, BBC3,
BCAR1, BCHE, BCL2, BCL2L1, BCL6, BDNF, BEST1, BHMT, BHMT2, BID, BIRC2, BIRC3, BIRC5, BLM, BMP1, BMP2, BMP4, BMPR1A, BMPR2, BRAF, BRCA1, BRCA2, BSG, BST2, BTC,
C1QA, C1QBP, C2, C2CD3, C3, C4A, C4B, C9orf72, CACNA1A, CADM1, CALB2, CALCA, CALM1, CAMK2A, CAMKK2, CAMP, CAMTA1, CAPG, CAPN1, CAPN3, CAPN8, CASP1, CASP3, CASP8, CASP9,
CATSPER1, CAV1, CBL, CBS, CCL2, CCL24, CCL3, CCL5, CCM2, CCN2, CCND1, CCNE1, CCR1, CCR4, CCR5, CCR6, CCR7, CCT2, CCT4, CCT5, CD14, CD151, CD160, CD163, CD19,
CD22, CD24, CD247, CD274, CD28, CD300A, CD33, CD34, CD38, CD4, CD40, CD40LG, CD44, CD46, CD47, CD5, CD59, CD7, CD80, CDC25A, CDC25B, CDC42, CDH1, CDH17, CDH5,
CDK1, CDK2, CDK6, CDKL5, CDKN1A, CDKN1B, CDKN1C, CDKN2A, CDKN2B-AS1, CDX2, CEACAM1, CEACAM6, CEBPA, CEP70, CEP76, CFTR, CGA, CGB3, CHAF1A, CHD7, CHEK1, CHEK2, CHGA, CHI3L1, CHIT1,
CHRD, CHRM2, CHRM3, CHUK, CLCN2, CLCN3, CLDN2, CLNS1A, CLOCK, CLPB, CMKLR2-AS, CNN1, CNR2, COL1A1, COL1A2, COL3A1, COL4A1, COL4A5, COMT, CP, CRBN, CREB3, CRELD2, CRK, CRLF2,
CRP, CSF1, CSF1R, CSF3, CSN2, CSPG4, CST3, CTAG1B, CTDP1, CTLA4, CTNNB1, CTNNBIP1, CTNND1, CTSB, CTSG, CX3CL1, CX3CR1, CXCL10, CXCL11, CXCL12, CXCL16, CXCL8, CXCL9, CXCR4, CYP17A1,
CYP19A1, CYP1A1, CYP1A2, CYP1B1, CYP21A2, CYP24A1, CYP27B1, CYP2A6, CYP2B6, CYP2C8, CYP2C9, CYP2E1, CYP2J2, CYP46A1, DAOA, DAP3, DAZL, DBH, DDIT3, DDX1, DEFB1, DEFB103B, DEFB4A, DES, DHFR,
DIABLO, DISC1, DLK1, DLL1, DMD, DNAH11, DNMT1, DNMT3A, DPYD, DRD1, DRD2, DRD3, DRD4, DSC2, DSCAM, DST, DUOX2, DUT, DVL2, DYNC2H1, DYRK1A, DYSF, E2F2, E2F3, E2F4,
EBAG9, EBI3, ECSCR, EDN1, EDNRA, EDNRB, EFEMP1, EFNB1, EGF, EGFR, EGR1, EGR2, EHMT1, EHMT2, EIF2AK2, EIF4E, EIF5A, EIF6, ELAC2, ELAVL1, ELF1, ELK1, ELN, ENDOG, ENG,
ENO2, ENPP1, EP300, EPHA2, EPHA3, EPM2A, EPO, ERBB2, ERBB3, ERCC1, ERCC2, ERCC3, ERCC6, ERCC8, ERG, ESM1, ESR1, ESR2, ETS1, EVC, EWSR1, EXT1, EXT2, EZR, F10,
F12, F2, F2R, F3, F5, F7, F8, F9, FABP1, FABP3, FADD, FANCD2, FAS, FASLG, FASN, FBN1, FBXO32, FBXW7, FCER1A, FCER2, FCGR3A, FCGR3B, FDPS, FERMT2, FGF10,
FGF12, FGF18, FGF2, FGF23, FGF3, FGF7, FGFR1, FGFR2, FGFR3, FHIT, FHL3, FKBP10, FKBP1A, FKBP4, FKBP5, FKRP, FLG, FLT1, FLT3, FLT3LG, FLT4, FMR1, FN1, FNDC5, FOXC2,
FOXE1, FOXM1, FOXO1, FOXP3, FPR2, FREM1, FSHB, FTL, FTO, FXN, FYN, G6PD, GABARAP, GABRA1, GABRB3, GAD1, GADD45A, GAS6, GAST, GATA1, GATA4, GBA1, GCG, GCH1, GCK,
GCKR, GCSAM, GDF15, GDF9, GDNF, GEMIN5, GET3, GGT1, GH1, GHR, GHRL, GHSR, GIP, GJA1, GJA4, GJA5, GJB1, GJB2, GJD4, GLB1, GLI2, GLI3, GLRX, GLUD1, GMFG,
GMNN, GNAQ, GNAS, GNB3, GNE, GOLM1, GP1BA, GP1BB, GP6, GPIHBP1, GPLD1, GPR20, GPR68, GPS1, GPT, GPX1, GRB7, GREM1, GRIA1, GRIN1, GRIN2A, GRIN2B, GRK2, GRM5, GRN,
GSK3B, GSTM1, GSTP1, GSTT1, GYG1, GYPA, H19, H6PD, HACL1, HAMP, HAVCR2, HAX1, HBA1, HBB, HCAR1, HCK, HCRT, HCRTR1, HDAC3, HDAC6, HDAC9, HEPACAM, HEXIM1, HFE, HGF,
HHIP, HIF1A, HINT2, HIRA, HLA-A, HLA-B, HLA-C, HLA-DMA, HLA-DMB, HLA-DPA1, HLA-DPB1, HLA-DQA1, HLA-DQB1, HLA-DRB1, HLA-DRB3, HLA-G, HMGB1, HMOX1, HMX3, HNF1A, HNF1B, HOXB4, HOXD13, HPRT1, HPSE,
HRAS, HRH4, HSD11B1, HSD11B2, HSD17B1, HSPA1A, HSPA4, HSPA5, HSPB1, HSPD1, HSPE1, HSPH1, HTR1A, HTR2A, HTR2C, HTT, ICAM1, ICOS, ID4, IDE, IDH1, IDH2, IFIT2, IFNA2, IFNB1,
IFNG, IFNGR1, IFNL1, IFNL3, IGES, IGF1, IGF1R, IGF2, IGF2BP3, IGFALS, IGFBP3, IGFBP7, IGHD, IGKC, IKBKB, IKBKG, IL10, IL11, IL12A, IL12B, IL13, IL17A, IL18, IL18BP, IL1B,
IL1RN, IL2, IL22, IL23R, IL24, IL27, IL2RA, IL2RB, IL2RG, IL3, IL3RA, IL4, IL4R, IL5, IL5RA, IL6, IL6ST, IL7, IL7R, IL9, IL9R, ILK, INHBA, INHBC, INPPL1,
INS, INSIG2, INSL3, INSM1, INSR, IQCB1, IRAK3, IRF4, IRF6, IRS1, ITGA2B, ITGA5, ITGAM, ITGB1, ITGB2, ITGB3, ITGB4, ITPA, IZUMO1, JAG2, JAK2, JPH3, JUN, JUP, KAT2A,
KCND2, KCNH2, KCNIP2, KCNJ11, KCNJ5, KCNK2, KCNMA1, KCNN2, KCNQ1, KCNQ1OT1, KDR, KEAP1, KIF11, KIF23, KIF5B, KIR2DL2, KIR2DL3, KIR3DL1, KIR3DS1, KISS1, KISS1R, KIT, KL, KLF4, KLF5,
KLK1, KLK10, KLK11, KLK3, KLK5, KLK6, KLKB1, KLRD1, KMT2A, KRAS, KRT1, KRT85, KSR1, L3MBTL2, LACRT, LAMA5, LCE3B, LCE3C, LCN2, LDB3, LDHA, LDLR, LDOC1, LEP, LEPQTL1,
LEPR, LETM1, LGALS1, LGALS3, LGALS4, LGALS7, LGI1, LGI4, LHB, LILRB1, LIMS1, LIPA, LIPE, LIPH, LMAN1, LMNA, LMO3, LOC643387, LOC729978, LOXL1, LOXL2, LPA, LPL, LRP1B, LRRC26,
LRRK2, LSM10, LSM11, LTA, LY75, LY96, LYAR, LYZ, MAFB, MAG, MAGEA3, MAGEA4, MAGI2, MAN2B1, MAOB, MAP1LC3A, MAP2K1, MAP3K5, MAP3K8, MAPK1, MAPK14, MAPK3, MAPRE1, MAPT, MASP2,
MATR3, MAX, MB, MBP, MC1R, MC2R, MC4R, MCHR2, MCL1, MCM2, MCM6, MCM7, MDM2, MDM4, MECP2, MEFV, MEIS1, MEN1, MET, MFN2, MFRP, MGAT5, MGMT, MGP, MICA,
MICB, MID1, MIF, MIP, MIR100, MIR10B, MIR122, MIR126, MIR146A, MIR150, MIR155, MIR17, MIR17HG, MIR182, MIR183, MIR184, MIR195, MIR196B, MIR20A, MIR21, MIR210, MIR22, MIR221, MIR222, MIR29B1,
MIR34A, MIR93, MIR96, MKI67, MKNK1, MLC1, MLH1, MLST8, MMP1, MMP13, MMP2, MMP3, MMP7, MMP8, MMP9, MOG, MPL, MPO, MS4A1, MSH2, MSH6, MSR1, MSRA, MSRB2, MSX1,
MT-TM, MTDH, MTHFD1, MTHFD1L, MTHFR, MTOR, MTR, MTRR, MUC1, MUC4, MUSK, MUTYH, MVK, MX2, MYC, MYCN, MYD88, MYH7, NAA10, NAMPT, NANOG, NAT1, NAT2, NBAS, NBN,
NCAM1, NCBP1, NCF2, NCOA3, NCOR2, NDEL1, NECTIN1, NECTIN2, NEDD4, NEFH, NEK2, NEWENTRY, NF1, NFATC1, NFATC2, NFKB1, NFKBIA, NFYA, NFYB, NFYC, NGEF, NGF, NHERF1, NHLRC1, NINJ2,
NISCH, NKX2-1, NLRP10, NME1, NMNAT1, NOD2, NOG, NOS1, NOS2, NOS3, NOTCH1, NOTCH3, NOX1, NOXO1, NPAS2, NPC1, NPC2, NPHS1, NPHS2, NPM1, NPPB, NPR2, NPY, NR0B1, NR1H2,
NR1H3, NR1I2, NR3C1, NR4A1, NR5A1, NRAS, NRG1, NRTN, NSD1, NTRK1, NTRK2, NUCLEOLIN, NUMA1, NUP98, NYX, OAS1, OGG1, OLR1, OPRK1, OPRM1, OPTN, ORAI1, ORAI2, ORAI3, ORMDL3,
OXTR, P2RX7, P2RY2, PADI2, PAGR1, PAX2, PAX3, PAX5, PAX6, PAX7, PAX9, PAXIP1, PCA3, PCDH11Y, PCDH19, PCNA, PCSK9, PDCD1, PDCD4, PDCD5, PDCD6IP, PDE11A, PDE4A, PDE4D, PDE5A,
PDGFC, PDGFRA, PDGFRB, PDPN, PDX1, PEPD, PFN1, PGF, PGP, PGR, PHF20, PHF3, PIBF1, PICALM, PIGF, PIK3CA, PIK3CD, PINK1, PKD1, PKHD1, PLA2G2A, PLA2G4A, PLA2G6, PLA2G7, PLAT,
PLAU, PLAUR, PLCE1, PLEC, PLIN1, PLK4, PLTP, PML, PNLIP, PNPLA2, PNPLA3, POLB, POLG, POLN, POMT2, PON1, POU1F1, POU2F1, POU5F1, PPARA, PPARD, PPARG, PPARGC1A, PPM1K, PPP1R1B,
PPP1R2, PPP1R3B, PRDX6, PRKAB1, PRKAR1A, PRKCA, PRKCD, PRKDC, PRKN, PRL, PRLR, PRMT5, PRNP, PROC, PROM1, PROZ, PRPH2, PRRT2, PRSS1, PSD, PSEN1, PSMA2, PSMB2, PSTPIP1, PTCHD1,
PTEN, PTGDS, PTGS1, PTGS2, PTH, PTH1R, PTPN11, PTPN22, PTPN6, PTPRC, PTPRG, PTX3, PWAR4, PYY, QSOX1, RAB18, RAB27A, RAC1, RAD51, RAF1, RAG1, RAMP1, RANBP2, RARA, RARRES2,
RASA1, RASSF1, RB1, RBP1, RBP3, REG4, RELA, RELN, RET, RETN, RFC1, RGS16, RHEB, RHO, RHOA, RIGI, RIPK1, RIPK3, RLN1, RLN2, RMI1, RNASEL, RND3, RNF139, RNF24,
RNLS, ROCK1, RPL35A, RPS17, RPS19, RPS26, RPTOR, RRAS, RRP9, RSPH4A, RUNX1, RUNX2, RUNX3, RXFP2, RXRA, RYR1, S100A1, S100A7, S100A8, S100A9, S100B, S1PR1, SAA1, SACS, SATB1,
SBDS, SCARB2, SCD, SCGB2A1, SCGB2A2, SCN1A, SCN5A, SCTR, SDC1, SDC2, SDHB, SELE, SELENOS, SELL, SELP, SELPLG, SERPINA1, SERPINA12, SERPINA13P, SERPINB2, SERPINB5, SERPINC1, SERPINE1, SERPINF1, SESN3,
SET, SF3B2, SF3B4, SFN, SFRP1, SFTPD, SGCE, SGMS1, SGMS2, SH2B3, SHBG, SHH, SHOX, SIL1, SIPA1, SIRT3, SLC11A1, SLC11A2, SLC18A2, SLC19A1, SLC1A3, SLC22A1, SLC22A12, SLC22A2, SLC25A13,
SLC25A4, SLC26A4, SLC28A3, SLC2A1, SLC2A4, SLC2A9, SLC38A8, SLC39A9, SLC40A1, SLC44A4, SLC47A1, SLC4A1, SLC4A4, SLC5A5, SLC5A8, SLC67A1, SLC6A2, SLC6A3, SLC6A4, SLCO1B1, SLCO1B3, SLPI, SLX4, SMAD1, SMAD2,
SMAD7, SMC1A, SMG8, SMN1, SNAP23, SNCA, SOAT2, SOCS1, SOCS3, SOD1, SOD2, SOST, SOX1, SOX10, SOX2, SOX5, SP1, SP3, SPARC, SPAST, SPG11, SPINK1, SPINK5, SPN, SPP1,
SPRED1, SQSTM1, SRC, SRD5A2, SREBF1, SREBF2, SRGN, SSPN, ST2, STAR, STAT1, STAT3, STAT5A, STAT5B, STIM1, STK11, STK32B, STS, STXBP1, STXBP2, SULT1E1, SULT2B1, SUMO1, SUMO4, SURF4,
SYK, SYNCRIP, SYVN1, SZT2, TAOK2, TAP1, TAP2, TARDBP, TAX1BP1, TBC1D7, TBK1, TBP, TBX1, TCF7L2, TCL1A, TCN2, TCOF1, TECTA, TEF, TERC, TERF1, TERF2, TERT, TET2, TF,
TFAM, TFAP2A, TFF1, TFPI, TFPI2, TFRC, TG, TGFA, TGFB1, TGFB3, TGFBI, TGFBR1, TGFBR2, TGM2, THBS1, THPO, TICAM1, TIMD4, TIMP1, TIMP2, TLN1, TLR1, TLR2, TLR3, TLR4,
TLR9, TMED10, TMEM183A, TMEM97, TMPRSS2, TMPRSS4, TNF, TNFAIP3, TNFRSF11B, TNFRSF1A, TNFRSF1B, TNFSF10, TNFSF11, TNFSF13, TNFSF13B, TNFSF8, TNKS, TNNC1, TNNI1, TNNI3, TNNT1, TNNT2, TNXB, TOMM40, TOP2A,
TOP3A, TOR1A, TP53, TP53BP2, TP53INP1, TP63, TPH2, TPMT, TPP2, TPSAB1, TREM1, TREM2, TRIM63, TRPC1, TRPM8, TRPV2, TRPV4, TSC1, TSC2, TSHB, TSHR, TTK, TTN, TTR, TYMP,
TYMS, UCK2, UCP1, UCP2, UCP3, UGT1A1, UGT2B7, ULBP2, UNC13D, USH1G, VAX1, VCAM1, VCL, VCP, VDAC2, VDR, VEGFA, VEGFC, VEGFD, VHL, VIP, VKORC1, VMA21, VTN, VTRNA2-1,
VWF, WASHC5, WFS1, WNT4, WNT6, WT1, WWTR1, XIAP, XPC, XRCC5, XRCC6, YAP1, ZBP1, ZBTB33, ZEB2, ZIC1, ZNF469
